Structure: L4 dorsal root ganglion
Species: Mus musculus
Database: Alliance of Genome Resources curated wild-type expression
Identifier: EMAPA:25167
Parent terms: is a lumbar dorsal root ganglion
Aspect: anatomical structure

Genes expressed here (11):
- Tenm3 (teneurin transmembrane protein 3): (TS22, RNA in situ) PMID:42105753
- Calca (calcitonin/calcitonin-related polypeptide, alpha): (TS27, immunohistochemistry) PMID:16142452; (TS28, immunohistochemistry) PMID:16142452
- Gfra2 (glial cell line derived neurotrophic factor family receptor alpha 2): (TS28, immunohistochemistry) PMID:29045838
- Lin28a (lin-28 homolog A): (TS26, RT-PCR) PMID:30184489; (TS27, RT-PCR) PMID:30184489; 2 more
- Adgrl2 (adhesion G protein-coupled receptor L2): (TS22, RNA in situ) PMID:42105753
- Ngfr (nerve growth factor receptor (TNFR superfamily, member 16)): (TS28, immunohistochemistry) PMID:29045838
- Trpv1 (transient receptor potential cation channel, subfamily V, member 1): (TS28, immunohistochemistry) PMID:16142452; (TS27, immunohistochemistry) PMID:16142452
- Ret (ret proto-oncogene): (TS28, immunohistochemistry) PMID:29045838
- Gfra1 (glial cell line derived neurotrophic factor family receptor alpha 1): (TS28, immunohistochemistry) PMID:29045838
- Lin28b (lin-28 homolog B): (TS26, RT-PCR) PMID:30184489; (TS28, RT-PCR) PMID:30184489; 2 more
- Prph (peripherin): (TS21, immunohistochemistry) PMID:9364058
